Organism: Mus musculus
Source: MSigDB 2026.2.Mm, Mammalian Phenotype Ontology

Members (112):
Cd40 Cxcl10 Il6st Icosl Cd83 Cd40lg Rasgrp3 Ikzf3 Bcl3 Nedd4 Ighg2c Ighg1 Itfg2 Atf3 Niban3 Klra8 Syk Myd88 Zfp574 Tlr7 Rftn1 Tnfaip8l2 Tnf Nfkb2 Skap2
Pvr Il25 Mavs Pou2af1 Smc6 Dll1 Card11 Cr2 Pik3cd Vav1 Tarm1 Pik3ap1 Fpr2 Bach2 Itpkb Rcan1 Atm Il17a Tnfrsf13c Cd274 Fcer1g Lta Icos Tnfsf13 Sytl1
Npy1r Ly86 Hoxc4 Pdcd1lg2 Mbl1 Mybl1 Retnlb Cd28 Gimap5 Siglecg Ltb Adgrg3 Sh2d3c Il21r Dhrs4 Ptgs2 Fnip1 Cd19 Ercc6l2 Dusp4 Cd180 Map4k3 Glt8d2 Avpr1a Ighm
Tnfrsf9 Lig4 Ripk2 Vav2 Irf2 Sh2d1a Nfkbia Nfatc1 Rnf168 Tnfsf15 Cd36 Il23a Gcnt3 Pax5 Sash3 Hax1 Tyk2 Rel Ifng Rnf8 Ifngr1 Rbm4 Bcl6 Fcer2a Spib
Ifnar2 Ticam1 Cd207 Sppl2a Map3k14 Cd209a Rif1 Igll1 Cd79a Batf Ighd Aicda

Set: MP_DECREASED_IGG2_LEVEL
less than normal immunoglobulin class G2 level
Exact source: MP:0013804
